CHL1 Interactions
Homo sapiens, Enrichr library Reactome Pathways 2024

Set type: genes taking part in a curated pathway
Resource: https://reactome.org/download-data

Genes (9):
CHL1, NRP1, ANK1, ITGA2, HSPA8, ITGA10, ITGA1, ITGB1, CNTN6
